# GO0043171 peptide catabolic process

Organism: Homo sapiens
Source: miEAA, miRWalk GO mature

microRNAs (8):
- hsa-let-7b-5p
- hsa-miR-335-5p
- hsa-miR-124-3p
- hsa-let-7c-5p
- hsa-miR-125b-5p
- hsa-miR-26b-5p
- hsa-miR-877-5p
- hsa-let-7a-5p
